Organism: Arabidopsis thaliana
Source: Gene Ontology annotations
Aspect: biological process
Evidence codes: IEA electronic annotation; IEP expression pattern; IMP mutant phenotype

Genes annotated directly (11):
- NIA2 (nitrate reductase 2): acts upstream of or within, IEP PMID:17397506
- HR4 (homolog of RPW8 4): involved in, IEP PMID:22942755
- SEX1 (Pyruvate phosphate dikinase, PEP/pyruvate binding domain-containing protein): acts upstream of or within, IEP PMID:17397506
- MDHAR (monodehydroascorbate reductase): acts upstream of or within, IEP PMID:19386380
- AT1G13230 (Leucine-rich repeat (LRR) family protein): acts upstream of or within, IMP PMID:17397506
- AT5G16590 (Leucine-rich repeat protein kinase family protein): acts upstream of or within, IEP PMID:17397506; IEP PMID:18248598
- AT3G17675 (Cupredoxin superfamily protein): involved in, IEA
- DHAR1 (dehydroascorbate reductase): acts upstream of or within, IEP PMID:19386380
- AT5G64250 (Aldolase-type TIM barrel family protein): acts upstream of or within, IEP PMID:17397506
- BLH1 (BEL1-like homeodomain 1): acts upstream of or within, IEP PMID:17397506
- PYK10 (Glycosyl hydrolase superfamily protein): acts upstream of or within, IMP PMID:18248598

GO term: response to symbiotic fungus
Any process that results in a change in state or activity of a cell or an organism (in terms of movement, secretion, enzyme production, gene expression, etc.) as a result of a stimulus from a symbiotic fungus, a fungus living in close physical association with another organism.
Identifier: GO:0009610
Synonyms: response to symbiotic fungi
Parent terms: is a response to symbiont; is a response to fungus
